synaptonemal complex assembly
Saccharomyces cerevisiae S288C, Gene Ontology annotations

The cell cycle process in which the synaptonemal complex is formed. This is a structure that holds paired chromosomes together during prophase I of meiosis and that promotes genetic recombination.

Identifier: GO:0007130
Synonyms: synaptonemal complex formation
Parent terms: is a cellular component assembly; is a chromosome organization involved in meiotic cell cycle; is a synaptonemal complex organization; part of homologous chromosome pairing at meiosis
Aspect: biological process
Evidence codes: IBA biological aspect of ancestor; IEA electronic annotation; IGI genetic interaction; IMP mutant phenotype

Genes annotated directly (18):
- AMA1 (Ama1p): involved in, IMP PMID:23101628
- CDC28 (cyclin-dependent serine/threonine-protein kinase CDC28): involved in, IMP PMID:20825495
- CST9 (SUMO ligase CST9): involved in, IMP PMID:10943844; IMP PMID:16847351
- DMC1 (recombinase DMC1): involved in, IGI with HED1 PMID:24367271
- ECM11 (Ecm11p): involved in, IMP PMID:23326245
- GMC2 (Gmc2p): involved in, IMP PMID:23326245
- HED1 (Hed1p): involved in, IGI with DMC1 PMID:24367271
- HOP1 (Hop1p): involved in, IMP PMID:2653960; IEA; IBA
- PDS5 (sister chromatid cohesion factor PDS5): acts upstream of or within, IMP PMID:35102525
- REC8 (Rec8p): involved in, IMP PMID:10412984
- RED1 (Red1p): involved in, IMP PMID:9880561
- SET1 (histone methyltransferase SET1): involved in, IMP PMID:24797370
- SMC3 (cohesin subunit SMC3): involved in, IMP PMID:10412984
- SPO11 (DNA topoisomerase (ATP-hydrolyzing)): involved in, IMP PMID:2687110
- SPO16 (Spo16p): involved in, IMP PMID:18297071; IEA
- YCG1 (condensin subunit YCG1): involved in, IMP PMID:14662740
- YCS4 (condensin subunit YCS4): involved in, IMP PMID:14662740
- ZIP2 (Zip2p): involved in, IMP PMID:9590170

Complexes and other annotated entities (1):
- ECM11-GMC2 synaptonemal assembly activation factor complex: involved in, IMP PMID:23326245
